DisGeNET Gene-Disease Associations
Organism: Homo sapiens
Source: Harmonizome
Gene-disease associations sourced from curated repositories, GWAS catalogues, animal models and the scientific literature

Absent Ossification Of Calvaria: COL1A1, COL1A2
Prominent Crus Of Helix: FGFR2, FGFR3, TWIST1
  The presence of an abnormally prominent of the crus of the helix (FMA:61024). That is, development of the crus helix to the same degree as an average antihelix stem or helix. (Human Phenotype Ontology, HP_0009899)
Complex Craniosynostosis: ERF, MAPK3
Fetal Thrombotic Vasculopathy: GATA1
Recurrent Ulcer: ATP12A, ATP4A, PTGS2
Mesangial Abnormality: FN1
  An abnormality of the mesangium, i.e., of the central part of the renal glomerulus between capillaries. (Human Phenotype Ontology, HP_0001966)
Coloboma Of Choroid And Retina: ABCB6, ACTG1, FZD5, PAX6, SALL2
Gastroesophageal Varices: ACE, CRP, CYP2D6, GABBR2
Synostosis Of Carpals/Tarsals: MAP3K7
  The carpus consists of the scaphoid, lunate, triquetal, pisiform, captitate, hamate, trapezoid, and trapezium bones. The tarsus consists of the talus, calcaneus, navicular, cuboid, cuneiform, and navicular bones. This term applies if there is any fusion among the bones of the carpus or tarsus. (Human Phenotype Ontology, HP_0100266)
Crisponi/Cold-Induced Sweating Syndrome 3: KLHL7
Multiple, Subcutaneous Nodules: SMUG1
Hb E Beta Zero Thalassemia: HBA1, HBA2
Fibromatosis, Plantar: WWP2
Prostate Leiomyosarcoma: KLK3
  A prostate sarcoma that is located_in the prostate. (Human Disease Ontology, DOID_5282)
Preductal Coarctation Of Aorta: GLI3
Acute Pulmonary Congestion: CCN2
Warfarin Syndrome: ARSH, BGLAP, EBP, POSTN
Generialized Epilepsy With Febrile Seizures: ADRA1D, ELANE, GABRG2, SCN1A, SCN1B, STX1B
Dysplasia Epiphysealis Hemimelica: EXT1, IHH
Hollow Visceral Neuropathy: SLC9A3
Paraneoplastic Encephalitis: ROCK2
Regressing Nevus: MLANA, PMEL, RTL1, TYR
Eosinophilic Syndrome: CXCL8
Infantile Sandhoff Disease: HEXB, OGA
Myelitis, Acute Transverse: MOG
Superior Vena Cava Thrombosis: PTHLH
Infectious Myelitis: IL1A, IL6, TNF
Pulmonary Mucormycosis: EGFR, TP63
Pulmonary Sepsis: IL10
Upper Gi Cancer: ERBB2, XRCC1
